Set: TG(24:1(15Z)/18:3(6Z,9Z,12Z)/20:2n6)
Species: Homo sapiens
Database: Harmonizome dataset HMDB Metabolites of Enzymes
Link: http://www.hmdb.ca/metabolites/HMDB52176
Set type: metabolite
Association: protein-metabolite associations by manual literature curation
Measurement: association by literature curation

Genes (34):
APOA1, APOA4, APOA5, APOB, APOC3, APOE, CD36, CEL, CES1, CETP, CPT1A, CPT1B, CPT2, DGAT1, DGAT2, LIPA, LIPC, LIPE, LIPF, LIPG, LPL, MGLL, MOGAT1, MOGAT2, MOGAT3,
MTTP, P4HB, PLB1, PNLIP, PNLIPRP1, PNLIPRP2, PNPLA3, PNPLA4, SLC27A1
